microRNA set: CBX4
Species: Homo sapiens
Database: miEAA, miRTarBase mature

microRNAs (64):
hsa-miR-101-3p, hsa-miR-129-5p, hsa-miR-136-5p, hsa-miR-15a-5p, hsa-miR-15b-5p, hsa-miR-16-5p, hsa-miR-181a-5p, hsa-miR-181b-5p, hsa-miR-181c-5p, hsa-miR-181d-5p, hsa-miR-195-5p, hsa-miR-21-5p, hsa-miR-302c-5p, hsa-miR-325, hsa-miR-328-3p, hsa-miR-335-5p, hsa-miR-3614-3p, hsa-miR-3680-3p, hsa-miR-374a-5p, hsa-miR-376c-3p, hsa-miR-424-5p, hsa-miR-4259, hsa-miR-4262, hsa-miR-450b-5p, hsa-miR-4524a-5p,
hsa-miR-4524b-5p, hsa-miR-4699-3p, hsa-miR-4715-5p, hsa-miR-4777-5p, hsa-miR-495-3p, hsa-miR-497-5p, hsa-miR-498-5p, hsa-miR-503-5p, hsa-miR-507, hsa-miR-508-3p, hsa-miR-518d-5p, hsa-miR-518e-5p, hsa-miR-518f-5p, hsa-miR-519a-5p, hsa-miR-519b-5p, hsa-miR-519c-5p, hsa-miR-520c-5p, hsa-miR-520g-5p, hsa-miR-522-5p, hsa-miR-523-5p, hsa-miR-526a-5p, hsa-miR-552-5p, hsa-miR-557, hsa-miR-5589-3p, hsa-miR-5688,
hsa-miR-590-5p, hsa-miR-6079, hsa-miR-628-3p, hsa-miR-633, hsa-miR-646, hsa-miR-671-5p, hsa-miR-6758-5p, hsa-miR-6828-5p, hsa-miR-6838-5p, hsa-miR-6856-5p, hsa-miR-7-1-3p, hsa-miR-7-2-3p, hsa-miR-7702, hsa-miR-889-3p
